Organism: Homo sapiens
Source: Enrichr library Orphanet Augmented 2021
Set type: genes associated with a disease
Resource: http://www.orphadata.org/

Genes (103):
CDR2L, B4GAT1, GNG12, TBX2, POMGNT1, MOCS1, TNS2, VWA1, YAP1, MTARC2, SLC7A2, LRP5, LAMB1, SYT7, VPS37D, TJP1, ADGRL2, FNDC4, MPDZ, BCAM, NHERF2, PLXNB1, FZD4, TEAD1, TMEM54,
DAB2IP, GNA11, RTKN, HSPA12A, MMP15, CPE, IGF2, ERRFI1, NR2F6, COL6A1, INHA, WFS1, CEP170B, ARHGEF25, PPIC, PTPRU, SNX7, GPC1, CTTN, PACSIN3, LIFR, RBFOX2, SYDE1, AMOTL2, PTMS,
F10, CAP2, NR2F1, SMARCA1, TEAD3, EGFR, COL4A2, PTPN21, DOCK6, TCAF1, HSPB8, FKBP10, CASKIN2, CRELD1, PTPRF, SIX5, B4GALT2, DAG1, SHC2, CCND1, NCKAP1, CHPF, ARHGEF17, KCNJ8, ADCY6,
MAGI1, CD276, TEAD2, CCN1, C2orf72, FERMT2, FKBP9, RHBDF1, TSPAN9, LAMA5, PARVA, LURAP1L, PKDCC, TBX3, OBSL1, NR2F2, PCGF2, LRIG3, GATA4, GATA6, SEZ6L2, DDAH1, TSPAN12, NRSN2, LAMB2,
BCAR1, GPC6, EPB41L1

Gene list: Complete atrioventricular septal defect-tetralogy of Fallot ORPHA:99068
